# signal sequence binding (GO:0005048)

Organism: Caenorhabditis elegans
Source: WormEnrichr library GO Molecular Function GeneRIF
Set type: genes linked to the term through PubMed papers that mention both

Genes (57):
acn-1, atf-6, atm-1, ced-10, ced-3, ced-4, ced-9, cgh-1, cki-1, clc-1, crim-1, daf-16, dat-1, dlk-1, dop-3, fcho-1, figl-1, gars-1, goa-1, grk-2, hel-1, hen-1, hpl-2, ire-1, kin-10,
kin-3, kvs-4, let-23, let-418, let-7, let-99, lit-1, lsm-1, lsm-3, mex-3, mir-124, nhr-25, pch-2, plk-1, pop-1, prmt-5, psr-1, rab-11.1, rab-7, rei-1, rin-1, sao-1, sar-1, sax-3, sel-10,
snpc-4, sod-1, sys-1, unc-101, wdr-23, wrm-1, yap-1
